Organism: Homo sapiens
Source: Probes & Drugs

Targets (5):
- AMPC: biochemical pActivity 4.05
- GAA (alpha glucosidase): biochemical pActivity 5.1
- HPGD (15-hydroxyprostaglandin dehydrogenase): biochemical pActivity 4.8
- HTT (huntingtin): biochemical pActivity 6.2
- MAPK1 (mitogen-activated protein kinase 1): biochemical pActivity 5.2

Compound: PD225873
